histidinol-phosphatase activity
Candidozyma auris, Gene Ontology annotations

Catalysis of the reaction: L-histidinol phosphate + H2O = L-histidinol + phosphate.

Identifier: GO:0004401
Parent terms: is a phosphatase activity
Aspect: molecular function
Evidence codes: IEA electronic annotation

Genes annotated directly (1):
- CJI97_002305: enables, IEA
